GO term: mitotic nuclear division
Species: Xenopus laevis
Database: Gene Ontology annotations
Description: A mitotic cell cycle process comprising the steps by which the nucleus of a eukaryotic cell divides; the process involves condensation of chromosomal DNA into a highly compacted form. Canonically, mitosis produces two daughter nuclei whose chromosome complement is identical to that of the mother cell.
Identifier: GO:0140014
Synonyms: mitosis
Parent terms: is a nuclear division; is a mitotic cell cycle process
Child terms with annotated genes: mitotic sister chromatid segregation (27); mitotic centrosome separation (2); exit from mitosis (10); mitotic nuclear membrane organization (5)
Aspect: biological process
Evidence codes: IEA electronic annotation

Genes annotated directly (1):
- usp16.L (ubiquitin specific peptidase 16 L homeolog): acts upstream of or within, IEA

Further genes annotated to more specific terms (42):
aurka.L aurka.S aurkb.L aurkb.S bccip.L champ1.S chmp2a.L chmp4b.L chmp7.L cul3.L cul3.S eml4.S kif2c.S mcidas.L ncapd2.S ncapd3.L ncapg.L ncaph.L ncaph.S ndc80.L ndc80.S notch1.L nsl1.L ppp1cc.L ppp1cc.S
ppp2r2d.S ran.L reep3.L reep3.S reep4.S seh1l.L seh1l.S ska3.L smc4.L spast.S spdl1.L spdl1.S spice1.L ube2c.L ube2s.L ube2s.S znf207.S
